# positive regulation of DNA recombination

Organism: Rattus norvegicus
Source: Gene Ontology annotations
Aspect: biological process
Evidence codes: ISO sequence orthology

Any process that activates or increases the frequency, rate or extent of DNA recombination.

Genes annotated directly (1):
- Zcwpw1 (zinc finger CW-type and PWWP domain containing 1): involved in, ISO

Further genes annotated to more specific terms (78):
- Actb (actin, beta)
- Actl6a (actin-like 6A)
- Actr2 (actin related protein 2)
- Arid2 (AT-rich interaction domain 2)
- Atad5 (ATPase family, AAA domain containing 5)
- Atm (ATM serine/threonine kinase)
- Blm (BLM RecQ like helicase)
- Brd8 (bromodomain containing 8)
- Cd28 (Cd28 molecule)
- Cd40 (CD40 molecule)
- Clcf1 (cardiotrophin-like cytokine factor 1)
- Crebbp (CREB binding lysine acetyltransferase)
- Dmap1 (DNA methyltransferase 1-associated protein 1)
- Ep400 (E1A binding protein p400)
- Epc1 (enhancer of polycomb 1)
- Epc2 (enhancer of polycomb 2)
- Ercc6 (ERCC excision repair 6, chromatin remodeling factor)
- Exosc3 (exosome component 3)
- Exosc6 (exosome component 6)
- Fancb (FA complementation group B)
- Fus (Fus RNA binding protein)
- Hdgfl2 (HDGF like 2)
- Helq (helicase, POLQ-like)
- Hmces (5-hydroxymethylcytosine binding, ES cell specific)
- Ifng (interferon gamma)
- Il2 (interleukin 2)
- Il4 (interleukin 4)
- Ing3 (inhibitor of growth family, member 3)
- Kat5 (lysine acetyltransferase 5)
- Khdc3 (KH domain containing 3, subcortical maternal complex member)
- Kmt5b (lysine methyltransferase 5B)
- Kmt5c (lysine methyltransferase 5C)
- Mad2l2 (mitotic arrest deficient 2 like 2)
- Mbtd1 (mbt domain containing 1)
- Meaf6 (MYST/Esa1-associated factor 6)
- Mlh1 (mutL homolog 1)
- Morf4l1 (mortality factor 4 like 1)
- Morf4l2 (mortality factor 4 like 2)
- Mrgbp (MRG domain binding protein)
- Mrnip (MRN complex interacting protein)
- Msh2 (mutS homolog 2)
- Nsd2 (nuclear receptor binding SET domain protein 2)
- Ooep (oocyte expressed protein)
- Pagr1 (Paxip1-associated glutamate-rich protein 1)
- Parp1 (poly (ADP-ribose) polymerase 1)
- Paxip1 (PAX interacting protein 1)
- Peli1 (pellino E3 ubiquitin protein ligase 1)
- Pias4 (protein inhibitor of activated STAT, 4)
- Pms2 (PMS1 homolog 2, mismatch repair system component)
- Prdm9 (PR/SET domain 9)
- Prmt1 (protein arginine methyltransferase 1)
- Ptprc (protein tyrosine phosphatase, receptor type, C)
- Rad51ap1 (RAD51 associated protein 1)
- Rif1 (replication timing regulatory factor 1)
- Rnf126 (ring finger protein 126)
- Rnf8 (ring finger protein 8)
- Ruvbl1 (RuvB-like AAA ATPase 1)
- Ruvbl2 (RuvB-like AAA ATPase 2)
- Shld1 (shieldin complex subunit 1)
- Shld2 (shieldin complex subunit 2)
- Shld3 (shieldin complex subunit 3)
- Skp2 (S-phase kinase associated protein 2)
- Stat6 (signal transducer and activator of transcription 6)
- Tbx21 (T-box transcription factor 21)
- Tfrc (transferrin receptor)
- Tgfb1 (transforming growth factor, beta 1)
- Timeless (timeless circadian regulator)
- Tnfsf13 (TNF superfamily member 13)
- Tnfsf4 (TNF superfamily member 4)
- Tp53bp1 (tumor protein p53 binding protein 1)
- Trrap (transformation/transcription domain-associated protein)
- Ube2b (ubiquitin-conjugating enzyme E2B)
- Uchl3 (ubiquitin C-terminal hydrolase L3)
- Vps72 (vacuolar protein sorting 72 homolog)
- Was (WASP actin nucleation promoting factor)
- Wdr48 (WD repeat domain 48)
- Wrap53 (WD repeat containing, antisense to TP53)
- Yeats4 (YEATS domain containing 4)

Identifier: GO:0045911
Synonyms: up regulation of DNA recombination; up-regulation of DNA recombination; upregulation of DNA recombination
Parent terms: is a regulation of DNA recombination; is a positive regulation of DNA metabolic process
Regulates: positively regulates DNA recombination
Child terms with annotated genes: positive regulation of reciprocal meiotic recombination (3); positive regulation of isotype switching (31); positive regulation of double-strand break repair via homologous recombination (45)
